cell-cell contact zone
Sus scrofa, Gene Ontology annotations

Extended zone of intimate apposition between two cells containing one or more types of intercellular junctions, e.g., the intercalated disk of muscle.

Identifier: GO:0044291
Synonyms: cell cell contact zone
Parent terms: is a cell-cell junction
Child terms with annotated genes: intercalated disc (26)
Aspect: cellular component
Evidence codes: IBA biological aspect of ancestor; IEA electronic annotation; ISS sequence or structural similarity

Genes annotated directly (5):
- CADM4 (cell adhesion molecule 4): is active in, IBA
- VCL (vinculin): is active in, IBA | located in, IEA
- PKP4 (plakophilin 4): colocalizes with, ISS
- FLCN (folliculin): colocalizes with, IEA
- JAM3 (junctional adhesion molecule 3): is active in, IBA | located in, IEA

Genes annotated directly: located in, IEA (11):
AHNAK, BAIAP2L2, FLOT1, FLOT2, GJA1, JAM2, PECAM1, RAP2B, RAP2C, SCRIB, TIAM1

Further genes annotated to more specific terms (24):
- FHOD1 (formin homology 2 domain containing 1)
- NRAP (nebulin related anchoring protein)
- SCN5A (sodium voltage-gated channel alpha subunit 5)
- FXYD1 (FXYD domain containing ion transport regulator 1)
- SPTAN1 (spectrin alpha, non-erythrocytic 1)
- DSC2 (desmocollin 2)
- SLC31A1 (solute carrier family 31 member 1)
- DES (desmin)
- MYH1 (myosin, heavy chain 1, skeletal muscle, adult)
- RANGRF (RAN guanine nucleotide release factor)
- CXADR (CXADR Ig-like cell adhesion molecule)
- CDH2 (cadherin 2)
- GJA5 (gap junction protein alpha 5)
- ITGB1 (integrin subunit beta 1)
- VAMP5 (vesicle associated membrane protein 5)
- CTNNA3 (catenin alpha 3)
- PGM5 (phosphoglucomutase 5)
- SPTBN4 (spectrin beta, non-erythrocytic 4)
- JUP (junction plakoglobin)
- CTNNB1 (catenin beta 1)
- PKP2 (plakophilin 2)
- DSP (desmoplakin)
- ITGB6 (integrin subunit beta 6)
- ATP1B1 (ATPase Na+/K+ transporting subunit beta 1)
